Asb12 (ankyrin repeat and SOCS box-containing 12)
Mus musculus, RegNetwork

Targets (3):
Nfe2 Myocd Hoxa2
